Gene set: TemporalLobe
Species: Homo sapiens
Database: Harmonizome dataset BioGPS Human Cell Type and Tissue Gene Expression Profiles
Description: One of the two parietal lobes of the brain located behind the frontal lobe at the top of the brain. Parietal Lobe, Right - Damage to this area can cause visuo-spatial deficits (for example, the patient may have difficulty finding their way around new, or even familiar, places). Parietal Lobe, Left - Damage to this area may disrupt a patient's ability to understand spoken and/or written language. The parietal lobes contain the primary sensory cortex which controls sensation (touch, pressure). Behind the primary sensory cortex is a large association area that controls fine sensation (judgment of texture, weight, size, shape). (BRENDA Tissue and Enzyme Source Ontology, BTO_0001355)
Set type: cell type or tissue
Association: gene-cell type or tissue associations by differential expression of gene across cell types and tissues
Measurement: gene expression by microarray

High expression (582):
CAMK2A, KLHL11, FFAR3, TBX4, LTB4R2, CHRNA6, ZNF550, C8orf44, GNAT3, EFNA3, SLC26A1, FBXO41, BMP3, SLC4A10, CBX6, TTC21B, RAP2A, FXYD7, SNCG, TIGD3, AGAP2, CACNB3, SMIM29, TSPOAP1, MGAT5,
TMEM160, PNMA2, LOC79999, COQ3, RND1, NCKIPSD, CCDC85B, ZBP1, SV2B, B3GNT4, MIA2, ANKRD53, ZMAT5, HIGD1B, ZSWIM1, C1orf216, ITPKA, CDH22, GCM1, ARHGDIG, PIN1P1, CCK, CCKAR, C12orf43, PANX2,
CDK5, C10orf88, TAGLN3, GNG4, TNMD, SCAMP5, PDP1, LYRM9, TFAP2B, SLC67A2, ZC2HC1A, HRK, SAMD14, CARD14, RUNDC3A, OLFM1, MEP1B, OCLM, SPP1, H2AC16, PPP5C, RUSC2, USP22, MIR9-1HG, DEAF1,
ZBTB37, HAB1, FLJ20712, ITPK1, KCNN1, MT3, RBFOX1, FNDC4, ADGRB1, SULT4A1, SYT15, LACRT, SIRT3, B3GAT1, DDN, OTUB1, SMYD2, TUSC2, NDUFA13, FKBP8, RPS6KA4, ANGPTL4, RBM41, PAK3, ADAP1,
INO80D, PLPPR3, GPRASP3, PFKFB4, PNMA6A, MYH13, DLG4, DOC2A, ANKEF1, SHC3, DUSP8, B4GALT2, LINGO1, NOL10, RASL10A, GIT1, EXD3, ZNF362, PPP6R2, ANKRD34A, MGAT5B, RGS4, TUBG2, ULK3, NRGN,
SMUG1, BEND5, ZNF428, CCN4, EPB41L1, LRRC8B, SLC26A10P, SH2D1B, OPCML, PRKAA2, PRSS50, MAPK3, ETV4, PIN1, SCN1A, DGKZ, R3HDM1, BMERB1, LRP3, ZNF670, CELSR3, CCKBR, ASPHD1, HNF4G, WNT10B,
NUDT3, COX6A1, C1QL1, ADGRD2, NTRK3, NRSN2, C1orf115, CNKSR2, NEDD8, CAP2, ABHD8, SNAPC5, SLC25A22, MAPK8IP2, SLC10A2, NLGN3, BBLN, C3orf18, STUM, C1orf21, NT5M, KCNC1, ROBO4, SRGAP3, DTNB,
FAM110D, GABRD, CDH18, AMPH, NEUROD2, MIP, LRFN4, RFPL1S, ATP5PD, NRN1, PBOV1, STX1A, SLC25A12, SLC17A7, TNFRSF13B, HRH3, HPCA, PRKAR1B, NSMF, SHISA4, KLHDC3, CIDEC, SERP2, CA11, PHYHIP,
APBB1, SLC1A2, PITPNM1, CALM3, GAP43, NCAN, ATP6V1G2, SNCB, FXR2, CRISP1, NELL1, GEMIN8, SNN, KCNS1, GLS, GUCY1B1, PNMA3, KCNAB2, TINAG, CCDC134, ZNF862, WNT8B, ATP5MJ, MAPRE3, NUAK1,
GPR19, COXFA4, TMEM59L, BTN2A3P, ATP6V1F, SUSD4, CEBPE, ATRNL1, RIMS2, MAU2, ENC1, ARF3, MAPT, GRPR, GABBR2, COX5B, KCNF1, KCNV1, ADGRL3, TPPP, CAMK1G, ZMIZ2, COX6B1, MEF2D, THY1,
DUSP3, RIMS3, SCN1B, HEY2, HRAS, ATP6V1E1, ARNT2, HINT1, DCTN1, AP1S1, LIN7B, PDZD4, CALY, SHROOM2, PALM, RAPGEF4, ARHGEF4, ATP5MK, SLAMF7, MVD, KIF3C, ERC2, FLJ22184, KIF5A, MYO16,
FUT1, ARHGEF17, IQSEC3, TEX11, ADGRB2, HTR2A, CD82, CELF4, CHI3L1, PAK5, PDE4A, PIK3R2, SERPINI1, CACNG3, PSMD4, QTMAN, SYP, MKKS, DMTN, KIF5C, APBA2, UGP2, UBE2M, NEURL1, DNM1,
STOML1, PPIP5K1, MTHFS, PLPPR2, SPRYD3, CAMK2N1, CADPS, PART1, ALG12, CELA2B, ZNF358, HIF3A, SHANK2, MOS, BTBD2, ZIC5, RAB6B, FABP3, NFYB, CLIP3, MYO1A, SLC66A1, CAMKK2, SNAI1, DOHH,
PRSS53, NUDCD3, PFDN2, LRAT, PMM1, GNG3, PPP1R13B, SLC1A6, COX4I1, GDAP1L1, GRIN2C, NPTXR, CASQ1, CELA2A, CPLX2, NUDC, ITGA2, CDK14, SMYD3, HOMER1, FBXW7, PTMS, NOX5, ARHGEF9, NOX4,
SH3GL2, ZNF174, TCEAL2, PCSK1N, USP11, DLX6, CCL13, GPR162, CYP2A7P1, PLEKHA6, ZNF365, ARPP19, GPR20, NDUFB8, LY6H, RHBDL1, GUK1, GOLGA7B, MAST3, DYNC1LI2, CD1E, GPR21, ADORA1, GABRB1, HSD17B14,
CNIH2, C2, MYRIP, ZNF560, KCNJ4, PPFIA4, TPI1, SPTBN4, LZTS3, FCGR1BP, PRKCZ, SERGEF, SURF2, SFXN3, PYHIN1, EPN1, SPTBN2, CADM3, INA, SEMA6B, ALPG, FGF12, NCALD, PHF24, SLC19A4P,
NDUFA8, MZT2A, KBTBD11, SPEF1, PRICKLE1, RHAG, UBXN6, DOCK3, CABLES1, KLK2, GALNT17, NDUFA3, RPH3A, PCMT1, PCDHB17P, EMID1, CLSPN, SMARCD3, MTMR9, NPTX1, ARPC5L, RAB5C, TPM3, EPHA4, RALYL,
TNR, SATB2, TCP10L3, MAPKBP1, HLF, SNTA1, FLRT1, NDST3, FAM131A, ELAVL4, PINK1, ALPK3, GATC, ABR, ARMC9, RAB3A, NRIP3, KCTD17, SCOC, MAPK10, UCHL1, PDE8B, VPS4A, OR51S1, FAM110B,
COPG2IT1, LMO4, NECAB2, KIAA0513, LOC157562, EGR3, BSCL2, OXCT1, MRTFB, KCNQ4, ATP8A2, ENHO, ASB7, ITIH2, NCS1, EPYC, TRIM44, CRYM, SLC34A1, ACOT7, GCK, NRXN2, BASP1, FAM107A, MAP1A,
SPX, FGF2, RHEBL1, ALPP, CPNE4, DPF1, GRIN2A, SMO, ZER1, ANO3, PTPRT, SYTL2, STC2, TREM2, PKDREJ, MDH1, NRXN1, CAMK1, SNAPC3, ESRRA, UNC119, CLTB, TUBA3C, ARHGAP32, MOCS1,
DCLRE1B, DIRAS2, NEUROD6, CHGA, DBNDD1, RND2, PDE1B, PARD6A, ATP9A, CYP46A1, GFRA2, TAMALIN, CEP15, IL36A, KCND3, GSK3A, NDRG2, EFCC1, ADD2, UQCRH, C11orf68, OBSCN, SNAP25, GUSBP15, ATL1,
METRN, CEP41, TFE3, MATK, CABP2, CHN1, PSKH1, ZFYVE9, PPFIA3, MAPK11, TACR3, WSB2, NGRN, VSNL1, CEACAM4, RAB15, EVI5L, SYNGR3, LRG1, TEPSIN, SH3GLB2, PPAN, MAP3K10, SNPH, HIPK2,
YWHAH, TOMM20, TULP4, ATXN1, EHD3, FNDC8, CENPQ, TNPO2, TP73, MACIR, NUDT2, DDX6, RXRB, FAXC, RLN2, PLCB1, ALKBH4, CACNB4, FABP2, MS4A5, KIF21A, AK5, TTLL1, TUBA1B, PACSIN1,
CCDC177, ATP6V1H, RGS12, SS18L1, ZNF574, ATP11A, CEP135

Low expression (242):
SENP2, ACOT9, MTG1, CPQ, PHF21A, SEC13, ALDH18A1, COQ5, UBOX5, NEK9, PDCD6IP, GALT, UIMC1, DAZAP1, ISCA2, CREBBP, DLEU1, FAM120A, GLB1, TMEM131, RNF114, CCNL1, SKIC8, CNKSR1, THRB,
PDIA3, PIGP, APBA3, CSRNP1, ACAD9, HYAL3, CCR9, HMGN1, TMEM59, WDR6, RPN2, SEC24C, TIAL1, CERS2, SEC61B, NDE1, TRIT1, TMEM123, KIAA1654, SHC1, EIF4A3, CLCNKB, SNRPD3, HSD17B10, SLC7A2,
DEK, CNOT8, QRICH1, ACKR5, AKIP1, OR12D3, CDK4, RPA1, SLC75A1, TCF12, ARF4, HCAR3, SF3A3, PPP4R1, CAT, WHR1, DRD4, RHOA, ABCA4, IKBKB, PROSER1, RGS10, TM9SF2, DNAJB6, YBX1,
TMED10, IMPDH2, UXT, CCDC86, IFNA4, ASCL3, ZBTB48, SNRPA, NBPF10, SF3A1, COMMD10, ADIPOR1, KRTCAP2, CACNA1H, GNAI3, ZNF706, MAEA, SAR1B, MCL1, NMBR, PHF10, MKNK2, PHKB, ITIH3, PSME2,
SNRNP200, QARS, KRT9, GADD45G, SEC11A, HMGN2, SOS1, PNN, RPA2, CLIC4, TOP1, ATRAID, BCS1L, TREX2, COL18A1, HIF1A, SPTLC1, KXD1, YY1, SH2B3, MRPL53, TM9SF1, IRF6, GPC3, RGL2,
SEPTIN2, RBL2, ELOVL5, MICA, TXNIP, PDYN, GCN1, PIGT, FAM53B, LAPTM4A, AKR7A3, UPK1A, HNRNPH3, ZFAND6, RER1, VEZF1, SNX1, WDR1, SRSF1, MRPL9, HHIPL2, ZC3H11A, COPB1, FBXO7, ARID1A,
CBY1, AATF, TFAM, PTBP1, EED, GCGR, AHNAK, PRDX4, APH1B, PABPC3, NPC2, GID8, COG2, STT3B, AIMP2, RRH, XPC, WASF2, GPA33, NPC1, SEC31A, ZNF239, CLPX, HNRNPH1, TM7SF3,
H2AC14, CD55, NUP54, PILRB, CD34, HNRNPAB, IQCB1, ADPGK, BIRC2, NTNG1, RRP1B, FBXW2, SEPHS1, KDELR2, HEBP2, FBXL8, DDX47, ZNF215, BCL2L14, ZNF410, ATP6V0E1, ACO1, ING2, EWSR1, CD47,
RCBTB2, CYP1A1, ITGB1, PRKAB1, LAMP1, ZNF446, DPM1, KEL, DYNLT1, CACNG1, KIAA1614, TRAM1, ZNF207, ARF6, ARIH1, CTF1, SF1, EEF1G, PLK3, RAP1B, OSBPL9, EIF2B1, LUZP4, LGALS9, MGAT2,
MAPK1IP1L, GORASP2, MCM6, B2M, TRMT5, HMGB2, GRN, ZFP36L1, NFATC2IP, PFN1, SRBD1, CUL4A, CRTC3, ECHDC2, LTBP3, TMCO6, SMARCC1
